# Smad5 (SMAD family member 5)

Organism: Mus musculus
Source: TransmiR v3, literature

Activated microRNAs (3):
- mmu-mir-106b: feedback loop; PMID 24349434
- mmu-mir-25: PMID 24349434
- mmu-mir-93: feedback loop; PMID 24349434
